# NOMO1

Organism: Homo sapiens
Source: Harmonizome dataset Achilles Cell Line Gene Essentiality Profiles
Set type: cell line
Association: gene-cell line associations by sensitivity of cell line to gene knockdown
Measurement: relative cell proliferation

Increased fitness (418):
BMAL1, DPM2, NDUFS1, B3GNT5, CKM, NDUFV2, TESMIN, FBXO3, AKAP3, ELAVL1, CYP2B6, USP1, PPP2CA, LBR, APBB1, FUBP1, TEAD2, SLC35E1, AKR1B1, PIR-FIGF, IFNA13, TIPE2, TBL3, ABL2, ZNF587,
VPS29, ALG1L1P, UMODL1, PPP1CB, ZNF484, SLC39A7, NECTIN4, PRKAR2A, ALS2CL, GRK1, RBM10, SCUBE3, RRAGC, LRRFIP1, TRIM58, SLC35F2, CABLES1, WNT4, RNF17, USP2, RPA2, DNAJA3, ARHGAP29, FGF21, ZNF813,
SNRNP27, EFCAB11, JMJD6, RPS6KA3, EPHA4, PTBP3, RHCE, TRIM54, PPP1R16B, NAT8, DAG1, UGP2, RAC1, G2E3, EZR, CAMK2G, ARL3, YES1, THRAP3, NAT8B, EIF2B5, AKR1E2, ZNF468, MRPL37, DNAJC8,
PCDHB11, BCAS2, EHHADH, RPS6KC1, CHEK2P2, DLK2, CBX7, BOK, PNPLA8, HSPA1B, DNM2, ZNF146, ZNF845, AKR1D1, SLC25A18, SOX14, GRB10, DHX15, PPARG, EVPL, ZNF230, MARCO, LYVE1, CXCL10, LARS1,
HSD3BP4, GZMH, DICER1, FCGR2C, AP3D1, CD96, TUBA3C, BAZ1B, ZNF525, TMX3, RAB40B, PPP1R14C, APLP1, SRPRA, NKX2-2, KCTD3, PRKG1, ICAM5, DNM1L, KCNK4, PDE9A, SLC10A1, HIBCH, MMP27, C5AR1,
WWOX, PBK, CXCL1, HSDL2, COX6A1, SPTLC2, ME2, TSHZ2, KAT5, PRPSAP1, GRK5, HSPA1A, AKR1C3, ACACB, DDX18, COG3, DHX9, PDE6C, NONO, ARHGEF25, PDE6D, HIF1A, ANTXR1, FCGR2B, PPP2R5A,
POFUT4, TRIM17, ZNF160, SOS2, HPD, PPP1R1A, KHDRBS1, SECISBP2L, SLC12A5, CDH5, RHD, ICOS, MPPE1, WARS1, COX11, HMGCS1, DCLRE1C, PPP6C, IRX3, BHMT2, ALDH1A3, PGF, ZNF41, EGR1, PHKG2,
ADGRL2, NSF, CNTRL, SORCS3, RBBP7, IKZF5, CCT2, UBE2D3, LRSAM1, CYP2R1, RING1, UTP4, ZFHX3, NODAL, ATP5F1EP2, TXNDC17, SCARF1, SPTAN1, RNF34, ATP5MF-PTCD1, XPOT, NAA38, ARID3A, ZNF250, RPS6KA4,
NDOR1, ZNF48, NCOA4, PM20D1, RCN1, PSMA1, NDUFA8, SGCE, EGR2, CALM2, DUS1L, CD58, SMPD1, ERCC1, CYC1, TGFB1I1, SUOX, GTSE1, WT1, ACAT2, POMGNT1, PPP3CB, NXF1, COPS2, ZNF320,
NFX1, FH, CRP, KLHL4, CHDH, SLC25A3, SLC19A2, ARFGAP3, CTSG, DARS1, PISD, NUCLEOLIN, INPP5D, CYP21A2, HMSD, CXCR1, ASH2L, SIRT2, PPIE, KITLG, CYP1A2, EIF2B1, RPE, ZFP36L2, FDX1,
DNTT, ACSL3, TOPBP1, GRIA4, JUP, ZNF236, TMEFF2, KRTAP10-5, CPQ, SNAPC1, LPAR3, RNASE6, RALGAPA1, SRRM1, IFT27, EMSY, PIK3R2, USP7, UBE2I, PI4KA, ARIH1, SRRM2, MAT1A, TRIP11, MMP24,
TAP2, PAK2, PPM1M, DCTN1, DDX50, IRF9, COX6B1, CDH6, ZNF701, PPRC1, SPOCK3, CALCR, RNF7, C6orf118, FBXO17, ALG1L2, NINJ2, OAT, POLR1B, TRIM45, ANAPC5, FCGR2A, SSX8P, RAC3, ACYP1,
RPS6KL1, PHKG1, TBX3, FPGT, ATIC, CHFR, PHF23, EPX, EIF4E, C11orf24, PRG2, GRSF1, PRKDC, RNF141, GATA6, CCL14, SHOX, PTGR2, ALDH7A1, HTR6, CAPZB, ZFAND3, IFI16, ACAT1, ZBTB25,
PPM1D, OXSM, WDR11, P2RY10, ZFP91-CNTF, UBL4A, PRMT1, RCN2, ZNF702P, PSMA6, CHI3L2, FBXO11, ZNF83, PLEKHA5, LALBA, IL20, APPBP2, SLCO2A1, HAAO, GPSM1, ARHGAP39, WNT7B, HABP2, DMBX1, HRG,
OPA3, ZNF584, BCS1L, DLX3, APOBEC3F, CASP2, MDM4, IFNA1, CXCL16, SERHL, NOG, CCL8, PARP12, TOMM40, RPS6KB1, RFC1, SDR16C5, CREG1, ZNF439, ARPIN-AP3S2, RACGAP1, PDE6A, ZNF440, MS4A6A, MCTS1,
GTPBP4, CHD2, SLC7A2, OR52L1, ARHGEF12, ZNF135, AGPAT2, TFB2M, ACVRL1, PPP2R2A, RARB, RYBP, TUBD1, ZNF554, HOXA6, TMED3, NT5C2, ADORA3, USP20, SLC30A1, CXCL2, S1PR5, E4F1, CBR1, VPREB1,
DBN1, SERPINA4, NDUFA5, IFNK, TLR5, FZD8, ZNF101, SULT1A1, ARAP1, STRN3, KIF1C, TM9SF2, PLIN3, MUCL3, SSX1, RUNDC3A, PPFIA2, QARS

Decreased fitness (328):
CLCA4, FOXR1, REEP6, ADAM9, MGAT4C, P3H1, GPM6B, CD200R1, AADAC, GADD45G, HSD17B2, RNMT, MEX3C, SERPINA6, PGM5, IRAG2, SFXN1, BCL7A, RASL10B, FBXL5, DDAH1, MYLIP, KRT17, CHD9, RNF19B,
OR1G1, TAL1, UCK1, HECW2, HMGN1, CEBPD, STX1B, OR6B3, GJA4, SLC10A4, FGF22, PLD2, DNA2, ACTR6, PSAT1, GRK4, DPM1, NRIP3, PDCD6IP, PMVK, TP53RK, CPA6, GLT8D1, SIRT3, ETV7,
CLCA3P, AWAT2, LAD1, ATP11A, ACOT2, MRC2, ARHGAP35, CTSE, RFX2, DCT, MTNR1B, RYR2, IRF2BP2, TNFSF11, ACR, TMEM33, FBXO15, GPA33, AHR, OR10S1, ZNF347, BCOR, ZNF619, NRTN, PC,
ADAT3, OR8G5, CRLF3, EPS15, KAT2B, JUNB, PRPF38B, ANXA4, OR2L13, ZCCHC13, LILRA3, NFATC2, TAS2R4, DHRS4, ZNF610, PLPP4, SNX1, SYT15, VEZF1, SENP3, ZNF43, HCN3, ZFP37, PPTC7, ANXA7,
ERVFRD-1, TCEA3, EFEMP1, PSAP, PSMC2, DHX16, BAZ2B, MAB21L2, PSMC6, MPG, SLC39A1, BIRC8, ADCY2, FRMPD2, RABEP1, ELAC1, MFNG, PPT1, IFNA7, MUL1, CEACAM1, CLEC4D, BCAT1, HNRNPAB, OR1S1,
S100B, SIRT7, ADGRG5, ARG2, GNG7, DDX52, BRD1, FLT3, KCNH7, ZNF599, IFNA8, GBX2, G3BP2, HOXB4, CYP2D6, CYP2A13, DGKA, PDSS1, MMD2, PCYOX1, XPR1, MAP2K6, MAGED1, PSIP1, KNG1,
LMNB1, ESM1, IL36A, TNFRSF17, ZNF433, PPP4R1, GLUD2, EBF1, OTUD7A, ZNF529, RRAGA, CEBPZ, INPP4B, EFHD1, ZNF556, CEBPA, DPF2, AGAP2, H2BC11, ZNF281, SLC6A18, TAF3, ZNF555, RDH10, MTHFD1,
RASGRP3, GFOD1, RUFY1, ZMYM1, PDHB, MXI1, SLC13A1, NAAA, CCR1, L3MBTL1, ENSA, TM7SF2, SPPL2A, UBL4B, ACADL, AKT3, PGK2, CASR, SEC22C, SYT10, MOCS3, NOTCH2, ZNF485, NINJ1, SF3B2,
PLPP2, LMO4, BAG4, SLC37A1, OR1S2, SLC35H1, POLB, DOP1A, CASP14, IGF1R, MAPK14, ELF5, LPA, ZNF460, RAP1GDS1, PECR, MIB2, MT3, DIAPH2, RNF183, STK17B, WHR1, GPR132, TRIM27, DPYS,
SLC4A2, APOC3, SPR, TRAT1, ISL1, IFNA4, ADAMTS13, AK1, HOMER2, ZNF497, HK2, SLC7A5, SPI1, SARDH, TLE3, PTPRN2, MED19, CHML, PGLS, ABCA6, L3MBTL4, TPCN2, KRT23, CPE, GVINP1,
AIRE, MAP3K11, CD302, RPRD1A, CD81, BAZ1A, DNM1P46, MGAT2, ULBP1, AFF4, PNP, NCOR1, RYK, SLC29A3, ALG13, TMPO, FURIN, S100A6, MYB, ZNF773, MAP7D1, RAPSN, DHH, NDUFA2, HTR1D,
LBP, ZNF257, RASD2, NAMPT, ZNF513, WDSUB1, IGFBP5, RAB3A, GABRR3, CAPS2, PCDHB14, GALNT7, OR2G3, MC4R, GPR107, H2AC12, NT5M, MAN2A1, RANBP1, KRT85, CABP5, TMEM234, SCARA3, ZNF174, PARP8,
LTB4R, TDRD9, NAPSA, TAF1A, HOXA9, PSMD5, KIF5A, ADK, OR51V1, PRSS55, CYP51A1, RBM19, CELA1, ZNF479, HLA-DQB2, OGFOD1, ZNF35, OXCT2, NOD2, KRT7, ACSL4, SMAD2, HPGDS, BPTF, CISH,
MERTK, BRF2, ACTC1
